Organism: Caenorhabditis elegans
Source: WormEnrichr library GO Biological Process GeneRIF
Set type: genes linked to the term through PubMed papers that mention both

Genes (11):
flp-12, flp-8, egl-46, lov-1, flp-10, daf-19, lin-12, klp-6, inpp-5K, cdc-14, flp-20

Gene list: vulval location (GO:0034608)
